GO term: mating behavior
Species: Mus musculus
Database: Gene Ontology annotations
Description: The behavioral interactions between organisms for the purpose of mating, or sexual reproduction resulting in the formation of zygotes.
Identifier: GO:0007617
Synonyms: mating behaviour
Parent terms: is a reproductive behavior
Child terms with annotated genes: courtship behavior (6); copulation (15); mating behavior, sex discrimination (1); male mating behavior (12); female mating behavior (15)
Aspect: biological process
Evidence codes: IBA biological aspect of ancestor; IDA direct assay; IEA electronic annotation; IGI genetic interaction; IMP mutant phenotype; ISO sequence orthology; TAS traceable author statement

Genes annotated directly (10):
- Aplp2 (amyloid beta precursor-like protein 2): acts upstream of or within, IGI with App PMID:9461064
- App (amyloid beta precursor protein): acts upstream of or within, IGI with Aplp2 PMID:9461064
- Cyp11a1 (cytochrome P450, family 11, subfamily a, polypeptide 1): involved in, ISO
- Drd1 (dopamine receptor D1): acts upstream of or within, IDA PMID:9829800
- Drd5 (dopamine receptor D5): acts upstream of or within, IMP PMID:15696326
- Mapk8ip2 (mitogen-activated protein kinase 8 interacting protein 2): involved in, IMP PMID:21048139
- Oxtr (oxytocin receptor): involved in, IEA
- Taar5 (trace amine-associated receptor 5): involved in, TAS PMID:23177478
- Th (tyrosine hydroxylase): acts upstream of or within, IMP PMID:9829800 | involved in, IBA
- Ube2q1 (ubiquitin-conjugating enzyme E2Q family member 1): acts upstream of or within, IMP PMID:23108111

Further genes annotated to more specific terms (34):
Oxt, Ppp1r9b, Grn, Thrb, Klk14, Ncoa2, Acvr2a, Nlgn4l, Ar, Fuom, Grin1, Ppp1r1b, Ddo, Serpine2, Serpina5, Vmn2r116, Slc6a4, Pten, Abat, Avpr1a, Avp, Tacr1, Trpc2, P2rx1, Ncoa1,
Thra, Dmrta1, Hexb, Esp1, Pgr, Nhlh2, Tgm4, Oprm1, Svs3a
